# ZNF43 human tf ARCHS4 coexpression

Organism: Homo sapiens
Source: Enrichr library ARCHS4 TFs Coexp
Set type: genes whose expression correlates most with the named gene across public RNA-seq samples
Resource: http://amp.pharm.mssm.edu/archs4

Genes (299):
AASS AC016712.1 AC073065.3 AC110926.4 ACVR2B ADAMTSL3 ADGRD2 AFG2A AGO3 AK9 AL365202.1 ALDH7A1 ANKRD10 ANP32E AP006285.1 AP006285.2 AP4S1 ARHGAP28 ASB3 ATF7IP ATRX BAG4 BAZ2B BCLAF1 BRD3
BTF3L4 C18orf54 C2orf81 C2orf92 C4orf36 C9orf72 CA5A CASD1 CBX5 CCDC138 CCDC90B CCNB3P1 CCNG1 CENPE CENPK CEP41 CHD7 CHRNA7 CSTPP1 CTC-359D24.3 CTD-2206N4.4 CTD-2554C21.2 CXADR DAAM1 DCLRE1C
DDX52 DEPDC1B DHX36 DNAJC24 DNMT3A DRC8 DYNAP DZANK1 EFCAB11 EFCAB6 EIF4E ENAH ETNK1 FAM161A FAM177A1 FAM221A FLJ42102 FNBP1L FZD3 G2E3 GAN GLB1L3 GPR137C GSG1 GSTT4
GTF2E1 GYG2P1 HAUS1 HCAR1 HDAC2 HELLS HMGN3 HNRNPH1 ICE2 IDH1 IFT81 IFT88 IGDCC4 INTU IPO5P1 IZUMO2 JAKMIP2 KANSL1L KCNG4 KIAA1958 KIR3DX1 KLHL7 LSM12 LYRM4 MAP9
MAPK1IP1L MCMDC2 MDM4 METTL18 MIR1915HG MMS22L MORF4L1 MRPL42 MSH2 MTPAP N4BP2 NAE1 NANOG NAP1L1 NPFFR1 NR6A1 NSUN6 NUGGC ODF2L OLA1P3 ORC4 PAN3 PCDH11Y PCDHA10 PCDHA4
PCDHA9 PCLAF PDE4C PGBD4 PHF6 PKD1L2 PMS1 PNPLA3 PPAT PRKRA PSPH PTBP2 RANBP17 RBBP4 RBM27 RCN2 RFX3 RIF1 RIMKLB RNFT2 RO60 RP11-119H12.4 RP11-231P20.2 RP11-307A17.2 RP11-411B10.8
RP11-52B19.10 RP11-58E21.1 RP11-617J18.1 RP11-74M13.4 RP5-1000K24.2 RPS3AP30 RUFY2 SALL4 SANBR SAR1A SBNO1 SBSPON SCLY SERF1A SERINC5 SETMAR SGO1 SGO2 SHPRH SINHCAF SKA1 SKA2 SKIDA1 SKIL SLC14A2
SLC15A5 SLC39A10 SLX4IP SMIM8 SNRPE SNTG1 SOX11 SOX4 SPATA6L SPINK9 SRGAP1 SRP14 SRP9 SRSF10 SRSF12 SRSF3 SRSF6 STAU2 STMN1 STMP1 STRN3 SUMO1 SUMO2 SUV39H2 SUZ12P1
TAF1A TBL1XR1 TCF12 TET1 THAP6 TIA1 TIGD1 TLK1 TMEM135 TMEM167A TMEM170A TMEM213 TMEM266 TMEM41B TMSB15A TRIM59 TSPAN6 TTK TUT4 UBE2D3 UBE2V2 WNK3 WSB1 XPNPEP3 ZBTB8A
ZBTB8B ZC3H14 ZDHHC15 ZFP42 ZFP82 ZGRF1 ZIC2 ZIK1 ZNF100 ZNF101 ZNF114 ZNF121 ZNF141 ZNF195 ZNF221 ZNF253 ZNF254 ZNF26 ZNF260 ZNF268 ZNF273 ZNF286A ZNF286B ZNF320 ZNF321P
ZNF329 ZNF354A ZNF397 ZNF426 ZNF431 ZNF462 ZNF471 ZNF480 ZNF486 ZNF506 ZNF519 ZNF562 ZNF566 ZNF570 ZNF587 ZNF605 ZNF620 ZNF625 ZNF626 ZNF66 ZNF665 ZNF667 ZNF674 ZNF677 ZNF681
ZNF682 ZNF708 ZNF713 ZNF714 ZNF716 ZNF726 ZNF730 ZNF732 ZNF738 ZNF766 ZNF788P ZNF791 ZNF793 ZNF8 ZNF813 ZNF814 ZNF826P ZNF835 ZNF850 ZNF891 ZNF90 ZNF93 ZNF969P ZNF99
